Transcription factor: PKNOX1 (PBX/knotted 1 homeobox 1)
Species: Homo sapiens
Database: ChEA3 tissue library, retina
Content: genes co-expressed with the factor in samples of this tissue

Co-expressed genes (300):
CARD8, ZNF547, DPY19L3, MTCL2, ZNF334, MSL1, ZNF419, NCBP3, PAK1, ARMCX4, SCAF4, SPRY3, SETD4, TTLL9, ZCCHC18, ZNF83, SYNRG, ERVK3-1, ZNF550, PROSER1, PAXBP1, ZNF599, CRYZL1, RFX7, C21orf91,
TSLIG3B, SPIN4, L3MBTL1, PLCXD1, SRSF6, DNAAF9, IQCN, SON, ZNF558, DCAF7, RPAIN, YPEL1, CCDC117, IRGQ, POLR3F, RNF24, ZNF154, ZNF182, NPIPA1, ZNF20, ZNF266, YIPF6, DZANK1, ZNF224, DDX17,
ZNF8, ZMAT1, IFT20, DCAF5, FAM227A, ZNF551, ZNF234, RRP7BP, ZIC3, ARK2C, ZNF382, PLEKHG2, RTL5, ZNF587, CCNI, ZNF343, KIAA0753, CYP2D6, TTC3, CASC3, SRRM2, ZNF285, ZNF776, PCDH19, HNRNPH3,
TEX14BP, TIAL1, PARP6, DOCK11, TOP1, ADNP, FUS, ZNF583, NINL, CBX1, TMEM121B, ZIK1, DNMT3B, ANKDD1A, LTN1, ZNF765, RFPL3S, LY6G5B, ZNF711, NUDT11, ZNF133, HNRNPA3, BRD7, RAB11FIP1P1, HMGB3,
USP4, CHAMP1, NCOA5, TM2D3, NEXMIF, RP5-981L23.2, NOVA2, TUBGCP4, ZNF45, HUNK, ZNF397, HNRNPA2B1, RABL2B, LUC7L3, HERC2P9, CBFA2T2, RBM39, ZNF528, ZNF134, GPR173, GOLGA6L9, EIF4ENIF1, RBMX, ZNF649, ZNF211,
ZNF663P, LUC7L, YWHAE, IPO5P1, PHC1, NHS, SEZ6L, CECR2, SS18L1, EIF4G2, WSB1, LRRC28, ZNF93, SMARCE1, ZCCHC14, GSDMB, ZNF549, ZNF616, DRP2, ZNF530, LL22NC03-80A10.6, OFD1, HEMK2, LOC102724594, SLC7A3,
PSTPIP2, SPIN3, ZNF738, CTPS2, MED1, JAM2, POGZ, GABRQ, KIAA1755, TGIF2, INSM1, ZNF559, HERC2P2, ZNF112, TMSB15B, LLNLF-187D8.1, MMD, NXF1, ZNF606, H2BW2, UPF3A, ZNF461, ZNF614, RIBC2, NXF4,
CEP95, CBY1, PLAGL2, MORC2, OLIG2, NXF2B, ASXL3, LINC02210, MIDN, OGT, UTP6, ZNF529, TTI1, PBX2, SCML2, NAPSA, SNX1, ZNF85, HNRNPUL2, SRRD, PITPNB, PLCG1, RAB2B, SEC61A2, ZNF431,
GPATCH8, STX16-NPEPL1, ZNF507, ZBED4, BRPF3, ZNF814, C19orf18, CDC16, GDPD2, PHF8, ZNF23, ZNF146, TARDBP, ZNF565, SOS1, HMGN5, EWSR1, MT-CO3, ZNF226, RBFOX2, UPF3B, ZNF548, TUBE1, MAP4K4, SPACA6,
NREP, CEP89, ZC4H2, ZNF417, ZC3H13, ZNF285BP, ZNF280C, NCAN, RSPRY1, RALGAPB, ZNF175, TMSB15A, SHD, SEPTIN3, STX16, RP11-242D8.2, GABPB1, ZCCHC12, HMGN1, HDIP1, NALF2, IGLV5-52, HNRNPD, TTC28, CTD-2623N2.3,
TRA2A, TNRC6A, AMER1, USP43, RBM41, CPSF7, ZNF708, ZNF384, ARPIN, DLG3, CREBBP, HPX, MUM1, ZNF610, ZNF840P, IKZF4, MSL3, GOLGA6L4, ZNF439, MBTD1, ZNF567, PHF6, SRSF5, TRAPPC13P1, RPGR,
SHISA7, SYTL4, ARL10, NCOA6, TRO, RALGAPA2, CCDC93, ZNF337, GRK3, DDX5, FBN3, NPIPA7, ZNF627, RP4-669P10.19, DPF2, RP11-266L9.6, INTS6L, OSGEP, PREX1, RGL4, ZNF135, CHRNB4, HMGXB4, RBM17, CBLN2
